Organism: Homo sapiens
Source: DSigDB
Evidence: text mining of abstracts

Genes named with it (27):
- ACKR5 (atypical chemokine receptor 5): PMID 20943958, 20943958, 22628578, 23297114, 23297114, 22815945
- ALB (albumin): PMID 24292153, 21310231, 24948315, 24948315, 24574782, 22022478
- ATP8A2 (ATPase phospholipid transporting 8A2): PMID 20188062, 20959390, 22232681, 23991830, 22323590, 22399287
- AURKB (aurora kinase B): PMID 22133746, 22133746, 22499119, 24948226, 23052097
- BCL2 (BCL2 apoptosis regulator): PMID 23020085, 22982226, 21723961, 23315129, 24574782
- BHMT2 (betaine--homocysteine S-methyltransferase 2): PMID 21840474, 24376891, 22137257, 22192524, 21818837, 23665415
- CASP3 (caspase 3): PMID 23020085, 20876229, 23315129, 22499119, 23758073, 21504365
- CBS (cystathionine beta-synthase): PMID 22438835, 24598918, 24146802, 20155941, 20455263, 20455263
- DAND5 (DAN domain BMP antagonist family member 5): PMID 21659522, 23512717, 24670645, 22133746, 22360859, 21618058
- DECR1 (2,4-dienoyl-CoA reductase 1): PMID 24416422, 23242603, 23790103, 24633012, 23830348
- HMOX1 (heme oxygenase 1): PMID 22331189, 23858469, 21297920, 24633012, 23830348, 23830348
- INS (insulin): PMID 21512302, 23275972, 21324981, 23882260, 20191298, 21618058
- ISYNA1 (inositol-3-phosphate synthase 1): PMID 21308383, 23242603, 23717113, 20930302, 22595990
- MAPK3 (mitogen-activated protein kinase 3): PMID 20943958, 20943958, 21308383, 22555844, 23830348, 23830348
- MSTO1 (misato mitochondrial distribution and morphology regulator 1): PMID 21666033, 21275894, 22096201, 23313510, 21170893, 22017202
- MTHFR (methylenetetrahydrofolate reductase): PMID 20939734, 23124942, 23124942, 24571884, 23740686, 20707729
- MTR (5-methyltetrahydrofolate-homocysteine methyltransferase): PMID 21818837, 21045271, 22260268, 21975197, 23007063, 25003120
- MTRR (5-methyltetrahydrofolate-homocysteine methyltransferase reductase): PMID 24416422, 21975197, 23790103, 21673074, 23382314, 24068460
- NPHS1 (NPHS1 adhesion molecule, nephrin): PMID 21665555, 22093698, 21796381, 22138345, 22138345, 22212096
- PDXP (pyridoxal phosphatase): PMID 22240119, 22977242, 22738154, 21262193, 20176145, 20627200
- PPARG (peroxisome proliferator activated receptor gamma): PMID 24948267, 23199280, 24948229, 23024785, 22517358, 24585779
- SLC19A1 (solute carrier family 19 member 1): PMID 23430030, 23430030, 24068460, 24068460, 20948192
- SLC2A1 (solute carrier family 2 member 1): PMID 20067586, 21308383, 24756435, 23525712, 23758073
- SLC7A1 (solute carrier family 7 member 1): PMID 23846016, 22542447, 21235355, 23242603, 23393548, 21717134
- TNF (tumor necrosis factor): PMID 22192524, 21658846, 20656754, 23994088, 21504365, 22022478
- TXN (thioredoxin): PMID 23159611, 22580706, 23664870, 22021414, 23220733, 22169477
- VSIG2 (V-set and immunoglobulin domain containing 2): PMID 20067586, 19803741, 24571884, 22546230, 24948232, 20561703

Compound: L-cystathionine
